Organism: Homo sapiens
Source: Harmonizome dataset TargetScan Predicted Nonconserved microRNA Targets
Set type: microRNA
Association: target gene-microRNA associations predicted using nonconserved miRNA seed sequences
Measurement: association by computational motif search

Genes (49):
- RPS9 (ribosomal protein S9)
- MYO10 (myosin X)
- ZC3H12B (zinc finger CCCH-type containing 12B)
- SLCO4C1 (solute carrier organic anion transporter family member 4C1)
- QKI (QKI, KH domain containing RNA binding)
- FRMD6 (FERM domain containing 6)
- FBXO3 (F-box protein 3)
- MDM2 (MDM2 proto-oncogene)
- WWP2 (WW domain containing E3 ubiquitin protein ligase 2)
- PRDX6 (peroxiredoxin 6)
- PSME3 (proteasome activator subunit 3)
- LINC02915 (long independently transcribed non-coding RNA 2915)
- C5orf15 (chromosome 5 open reading frame 15)
- ZNF185 (zinc finger protein 185 with LIM domain)
- C1QTNF2 (C1q and TNF related 2)
- TOLLIP (toll interacting protein)
- FOXRED2 (FAD dependent oxidoreductase domain containing 2)
- COXFA4 (cytochrome c oxidase associated subunit FA4)
- CCDC69 (coiled-coil domain containing 69)
- RAB19 (RAB19, member RAS oncogene family)
- OPA1 (OPA1 mitochondrial dynamin like GTPase)
- LPIN1 (lipin 1)
- SLC25A42 (solute carrier family 25 member 42)
- SAMD12 (sterile alpha motif domain containing 12)
- CCN4 (cellular communication network factor 4)
- PARP11 (poly(ADP-ribose) polymerase family member 11)
- YIPF4 (Yip1 domain family member 4)
- CEP20 (centrosomal protein 20)
- PLEKHH2 (pleckstrin homology, MyTH4 and FERM domain containing H2)
- HNRNPUL1 (heterogeneous nuclear ribonucleoprotein U like 1)
- ARHGEF37 (Rho guanine nucleotide exchange factor 37)
- ARHGAP23 (Rho GTPase activating protein 23)
- PDK3 (pyruvate dehydrogenase kinase 3)
- CXADR (CXADR cell adhesion molecule)
- RBBP8 (RB binding protein 8, endonuclease)
- DPH3 (diphthamide biosynthesis 3)
- LAPTM4B (lysosomal protein transmembrane 4 beta)
- TMEM71 (transmembrane protein 71)
- ETV1 (ETS variant transcription factor 1)
- LTAP1 (lipid transport auxiliary protein 1)
- CFAP410 (cilia and flagella associated protein 410)
- DAP (death associated protein)
- H2AZ2 (H2A.Z variant histone 2)
- C5orf46 (chromosome 5 open reading frame 46)
- ZBTB7A (zinc finger and BTB domain containing 7A)
- SSH1 (slingshot protein phosphatase 1)
- DNMT3A (DNA methyltransferase 3 alpha)
- POLE3 (DNA polymerase epsilon 3, accessory subunit)
- DERA (deoxyribose-phosphate aldolase)

Gene set: hsa-miR-518b
Link: http://www.targetscan.org/cgi-bin/targetscan/vert_70/targetscan.cgi?mirg=hsa-miR-518b
